Gene list: srpk2
Species: Danio rerio
Database: FishEnrichr library GO Biological Process 2018
Set type: genes annotated to a Gene Ontology biological process

Genes (50):
atxn2 atxn2l celf1 celf2 celf3a celf3b celf4 celf5a celf5b coil crnkl1 ddx20 dicer1 eif2d eif3a gemin2 gemin4 isy1 lsm3 lsm4 luc7l mrps11 mrps7 nle1 ptges3a
ptges3b pwp2h rpl10 rpl11 rpl12 rpl24 rpl38 rps10 rps14 rps15 rps19 rps5 sart3 sf3a2 sf3b1 si:ch211-103b1 si:ch211-220i18 si:dkey-205h23 snrpd1 snrpd2 snrpd3 srsf6b ticrr wdr18 xab2
